lymphedema
Mus musculus, Alliance of Genome Resources disease annotations

A lymphatic system disease that is characterized by the abnormal accumulation of lymph fluid in the body's tissues, leading to swelling.

Identifier: DOID:4977
Synonyms: early onset lymphedema; lymphatic edema; lymphedemas; lymphoedema; Nonne Milroy disease; Nonne Milroy lymphedema
Parent terms: is a lymphatic system disease
Child terms with annotated genes: yellow nail syndrome (1); hereditary lymphedema (12); microcephaly with or without chorioretinopathy, lymphedema, or mental retardation (1); Hennekam syndrome (3); ectodermal dysplasia and immunodeficiency 1 (1); hypotrichosis-lymphedema-telangiectasia syndrome (1); lymphedema-distichiasis syndrome (1)
Evidence codes: IEA electronic annotation

Associated genes (5):
- Ptpn14 (protein tyrosine phosphatase, non-receptor type 14): implicated via orthology, IEA based on PTPN14 (Hsa)
- Acta2 (actin alpha 2, smooth muscle, aorta): marker via orthology, IEA based on ACTA2 (Hsa)
- Gjc2 (gap junction protein, gamma 2): implicated via orthology, IEA based on GJC2 (Hsa)
- Pgf (placental growth factor): marker via orthology, IEA based on PGF (Hsa)
- Foxc2 (forkhead box C2): implicated via orthology, IEA based on FOXC2 (Hsa)

Further genes annotated to more specific terms (17):
Tie1, Ikbkg, Angpt2, Thsd1, Sox18, Erg, Mdfic, Vegfc, Adamts3, Kif11, Ephb4, Celsr1, Fat4, Calcrl, Flt4, Ccbe1, Piezo1
